Organism: Homo sapiens
Source: PathWhiz, Enrichment Map gene sets

Genes (18):
- sptl-2
- gana-1
- C29E4.10
- sptl-1
- ugt-58
- F53B1.2
- sphk-1
- dhs-3
- enpp-1
- W02F12.2
- cgt-3
- sul-2
- gba-3
- bre-4
- ttm-5
- cerk-1
- plpp-1.2
- spl-1

Pathway: Sphingolipid Metabolism
Identifier: PW088482
